Set: PMC3122959__F1
Species: Homo sapiens
Database: Harmonizome dataset PFOCR Pathway Figure Associations 2023
Description: Hedgehog signaling in skin cancers (Pathway Figure Optical Character Recognition, )
Study: PMC3122959
Link: https://pfocr.wikipathways.org/figures/PMC3122959__F1.html
Set type: pathway

Genes (10):
- PTCH1 (patched 1)
- RAB23 (RAB23, member RAS oncogene family)
- SMO (smoothened, frizzled class receptor)
- KIF7 (kinesin family member 7)
- BOC (BOC cell adhesion associated, oncogene regulated)
- GAS1 (growth arrest specific 1)
- BCL2 (BCL2 apoptosis regulator)
- GSK3B (glycogen synthase kinase 3 beta)
- SUFU (SUFU negative regulator of hedgehog signaling)
- GLI1 (GLI family zinc finger 1)
